Organism: Canis lupus familiaris
Source: Gene Ontology annotations
Aspect: biological process
Evidence codes: IBA biological aspect of ancestor; IEA electronic annotation

Genes annotated directly (4):
- GJB6: involved in, IEA
- GJA5: involved in, IEA
- GJC1: involved in, IEA
- GJB2: involved in, IBA; IEA

GO term: gap junction assembly
Assembly of gap junctions, which are found in most animal tissues, and serve as direct connections between the cytoplasms of adjacent cells. They provide open channels through the plasma membrane, allowing ions and small molecules (less than approximately a thousand daltons) to diffuse freely between neighboring cells, but preventing the passage of proteins and nucleic acids.
Identifier: GO:0016264
Parent terms: is a cell-cell junction assembly
